courtship behavior
Drosophila melanogaster, Gene Ontology annotations

The behavior of an organism for the purpose of attracting sexual partners.

Identifier: GO:0007619
Synonyms: courtship behaviour
Parent terms: is a mating behavior
Child terms with annotated genes: male courtship behavior (85); female courtship behavior (2)
Aspect: biological process
Evidence codes: IEA electronic annotation; IMP mutant phenotype; NAS non-traceable author statement; TAS traceable author statement

Genes annotated directly (25):
- rut (rutabaga): involved in, TAS PMID:11092827; TAS PMID:11715043
- dnc (dunce): involved in, TAS PMID:11092827; TAS PMID:11715043; TAS PMID:12486700; IEA
- Crz (Corazonin): acts upstream of positive effect, IMP PMID:35140404
- spin (spinster): involved in, NAS PMID:11715043
- Btk (Bruton tyrosine kinase): involved in, NAS PMID:11715043
- cac (cacophony): involved in, IMP; NAS PMID:11715043
- Or67d (Odorant receptor 67d): involved in, IMP PMID:20164344
- amn (amnesiac): involved in, TAS PMID:11092827; TAS PMID:11715043
- eloF (elongase F): involved in, IMP PMID:17360514
- Obp69a (Odorant-binding protein 69a): involved in, IMP PMID:29630598
- dsf (dissatisfaction): involved in, NAS PMID:11092827; NAS PMID:11715043; TAS PMID:12486700
- qtc (quick-to-court): involved in, TAS PMID:11092827
- Pal1 (Peptidyl-alpha-hydroxyglycine-alpha-amidating lyase 1): involved in, NAS PMID:12000098
- Dh31 (Diuretic hormone 31): acts upstream of positive effect, IMP PMID:35140404
- 5-HT7 (5-hydroxytryptamine (serotonin) receptor 7): involved in, IMP PMID:21674056
- ple (pale): involved in, NAS PMID:12000098
- Est-6 (Esterase 6): involved in, IMP PMID:17789533
- CaMKII (Calcium/calmodulin-dependent protein kinase II): involved in, TAS PMID:11715043
- tko (technical knockout): involved in, TAS PMID:12486700
- lush (lush): involved in, IMP PMID:20164344
- Sh (Shaker): involved in, TAS PMID:11092827; NAS PMID:11715043
- eag (ether a go-go): involved in, TAS PMID:11092827; NAS PMID:11715043
- per (period): involved in, NAS PMID:11715043
- Fad2 (Fad2): involved in, IMP PMID:16907833
- dsx (doublesex): involved in, NAS PMID:11092827

Further genes annotated to more specific terms (76):
- Gr2a (Gustatory receptor 2a)
- Ktl (Kctd12-like)
- Nrg (Neuroglian)
- nonA (no on or off transient A)
- pros (prospero)
- Orcokinin (orcokinin)
- shep (alan shepard)
- Gr43a (Gustatory receptor 43a)
- mle (maleless)
- CASK (CASK)
- Gr68a (Gustatory receptor 68a)
- Gr93a (Gustatory receptor 93a)
- TfAP-2 (Transcription factor AP-2)
- pain (painless)
- Gr10b (Gustatory receptor 10b)
- NPF (neuropeptide F)
- Gr77a (Gustatory receptor 77a)
- Gr66a (Gustatory receptor 66a)
- fru (fruitless)
- para (paralytic)
- dlg1 (discs large 1)
- FoxP (Forkhead box P)
- twz (tiwaz)
- Ir84a (Ionotropic receptor 84a)
- Gr93c (Gustatory receptor 93c)
- jhamt (juvenile hormone acid methyltransferase)
- ppk23 (pickpocket 23)
- orb2 (orb2)
- Poxn (Pox neuro)
- Gr39b (Gustatory receptor 39b)
- to (takeout)
- Gr59f (Gustatory receptor 59f)
- fipi (factor of interpulse interval)
- w (white)
- Oamb (Octopamine receptor in mushroom bodies)
- Fmr1 (Fragile X messenger ribonucleoprotein 1)
- Gr23a (Gustatory receptor 23a)
- ppk29 (pickpocket 29)
- mGluR (metabotropic Glutamate Receptor)
- mil (milkah)
- CheB42a (Chemosensory protein B 42a)
- Gr93b (Gustatory receptor 93b)
- Gr9a (Gustatory receptor 9a)
- Gr47b (Gustatory receptor 47b)
- lov (jim lovell)
- Gr47a (Gustatory receptor 47a)
- egh (egghead)
- Adar (Adenosine deaminase acting on RNA)
- Syn (Synapsin)
- Gr98a (Gustatory receptor 98a)
- slo (slowpoke)
- btv (beethoven)
- Gr32a (Gustatory receptor 32a)
- lncRNA:flam (flamenco)
- hec (hector)
- Gr28a (Gustatory receptor 28a)
- Gr28b (Gustatory receptor 28b)
- tilB (touch insensitive larva B)
- retn (retained)
- Gr33a (Gustatory receptor 33a)
- Gr57a (Gustatory receptor 57a)
- 5-HT1A (5-hydroxytryptamine (serotonin) receptor 1A)
- fne (found in neurons)
- lncRNA:sphinx (long non-coding RNA:sphinx)
- Gr59e (Gustatory receptor 59e)
- Tbh (Tyramine beta hydroxylase)
- y (yellow)
- ato (atonal)
- ppk25 (pickpocket 25)
- Gr8a (Gustatory receptor 8a)
- gb (genderblind)
- Gr39a (Gustatory receptor 39a)
- Gr93d (Gustatory receptor 93d)
- Nlg2 (Neuroligin 2)
- ss (spineless)
- tipE (temperature-induced paralytic E)
